GO term: S-methyl-5-thioadenosine phosphorylase activity
Species: Escherichia coli K-12
Database: Gene Ontology annotations
Description: Catalysis of the reaction: 5'-methylthioadenosine + phosphate = adenine + 5-methylthio-D-ribose 1-phosphate.
Identifier: GO:0017061
Synonyms: 5'-methylthioadenosine phosphorylase activity
Parent terms: is a purine-nucleoside phosphorylase activity
Aspect: molecular function
Evidence codes: IBA biological aspect of ancestor; IDA direct assay; IEA electronic annotation

Genes annotated directly (1):
- yfiH (purine nucleoside phosphorylase YfiH): enables, IDA PMID:31978345; IEA; IBA
